congenital muscular dystrophy-dystroglycanopathy type A8
Mus musculus, Alliance of Genome Resources disease annotations

A congenital muscular dystrophy-dystroglycanopathy type A that has material basis in homozygous or compound heterozygous mutation in POMGNT2 on 3p22.1.

Identifier: DOID:0111231
Synonyms: Congenital muscular dystrophy-dystroglycanopathy with brain and eye anomalies, type A8; MDDGA8; Muscular Dystrophy-Dystroglycanopathy (congenital with brain and eye anomalies), Type A, 8; WALKER-WARBURG SYNDROME, GTDC2-RELATED; Walker-Warburg syndrome or muscle-eye-brain disease GTDC2-related
Parent terms: is a congenital muscular dystrophy-dystroglycanopathy type A
Evidence codes: IEA electronic annotation

Associated genes (1):
- Pomgnt2 (protein O-linked mannose beta 1,4-N-acetylglucosaminyltransferase 2): implicated via orthology, IEA based on POMGNT2 (Hsa)
